MAGMA Drugs and Diseases
Organism: Homo sapiens
Source: Enrichr
Each entry lists genes mapped to variants associated with a trait.

SLC12A3, CA2, CA1, HMGCS2, CA4, KCNMA1 (Chlorothiazide)
AR, RORC, ESR1, ESR2, NPSR1 (Chlorotrianisene)
KCNMA1, CYP3A43, CYP1A2, KCNN4, CYP3A4 (Chlorzoxazone)
GMNN, KDM4E, SCN10A, SCN5A, CYP1A2, MYO9B, CALM1 (Cinchocaine)
CACNA1S, CACNA1C, CACNA1B, CACNG1, CACNA1D, CACNA1F (Cleviprex)
GABRA1, CYP2D6, CYP1A2, EHMT2, CYP2C19, GABRG3 (Clomethiazole)
PTGFR, PTGER1, TBXA2R, PTGER3, PTGDR (Cloprostenol)
CYP3A43, CYP3A4, CYP3A5, CH25H, CYP3A7 (Cobicistat)
KCNA1, PLA2G2A, HEXB, PPY, NR3C1 (Cortisone)
AR, JUN, GMNN, PGR, HSPB1 (Cridanimod)
PDE1A, PDE4D, PDE4C, PDE4B, PDE4A, PDE7A (Crisaborole)
CYP2D6, HTR2A, DRD1, CYP3A5, ADRA2C (Cyclobenzaprine)
SLC12A3, GRIA2, GRIA3, CA2, GRIA1, FXYD2, RECQL, GRIA4 (Cyclothiazide)
KDM4A, IDH1, VDR, ATXN2, GMNN, EHMT2, NOD2, ABCG2 (Cyclovalone)
CHRNA2, CHRNB2, CHRNA4, CHRNA3, CHRNB4, CHRNA6, CHRNA7 (Cytisine)
CYP2D6, HTR1B, HTR2C, HTR1A, SLC6A4 (Dapoxetine)
CHRM3, CHRM4, CHRM1, CHRM2, CHRM5, CYP2D6 (Darifenacin)
ADRA1D, SLC6A2, ADRA2C, ADRA1B, ADRA2B, ADRA1A, ADRA2A (Debrisoquin)
KDM4A, KDM4E, UGT1A6, EHMT2, BAZ2B (Deferiprone)
ABCC2, ABCB1, ABCC3, CYP3A4, ABCC1, ABCG2 (Delavirdine)
AR, ANXA1, PLA2G1B, HIF1A, NR3C1, NFE2L2 (Desoximetasone)
HTT, CYP2D6, NAT1, SLC6A2, SLC6A3, SLC6A4 (Desvenlafaxine)
CYP2C9, CYP1A2, PRKCB, CYP3A4, ADRA2C, CYP2C19, ADRA2B, ADRA2A (Dexmedetomidine)
TOP2B, ABCB1, MAPK8, DPYS, TOP2A, CP (Dexrazoxane)
CA12, CA2, CA1, CA4, CA7 (Diclofenamide)
CRYZ, NQO1, CYP2C9, VKORC1, GSTM1, ALDH1A1, CDKN1A, NFE2L2 (Dicoumarol)
GMNN, ALOX15, ADRB2, CYP3A4, ESR1, NFE2L2, ALOX15B (Dienestrol)
PTGS1, NFE2L2, HSD17B10, DHFR, PTGS2 (Diflunisal)
ATAD5, THPO, CYP3A4, SLC29A1, NFE2L2 (Dilazep)
PTGFR, PTGER1, TBXA2R, PTGDR2, PTGER2, PTGER3, PTGER4, PTGDR (Dinoprost)
KDM4A, POLB, POLK, AHR, POLH (Diosmin)
CYP2C9, HRH1, CYP2D6, CYP1A2, CYP3A4, HNMT, CYP2C19 (Diphenhydramine)
CHRM3, CHRM4, CHRM1, CHRM2, CYP2D6 (Diphenidol)
CHRM3, CHRM1, KCND2, CHRM2, KCND3, CYP2D6, SCN5A, KCNH2 (Disopyramide)
NOS1AP, KCNQ1, HTR3D, HTR3E, HTR3B, CYP3A4, HTR3C, HTR3A (Dolasetron)
POU2F2, NR1I2, UGT1A1, CYP3A4, CYP3A5, ABCG2, CYP3A7 (Dolutegravir)
ABCB1, ATAD5, CYP2D6, DRD2, DRD3, KCNH2 (Domperidone)
ACHE, BCHE, BDNF, CYP2D6, CHRNA7, CHAT, CYP3A5 (Donepezil)
CA12, CA2, CA1, CA4, CA7, CYP3A4, CA14 (Dorzolamide)
CHRM3, CHRM4, CHRM1, HRH1, CHRM2, CHRM5, SLC6A2, SLC6A4 (Dosulepin)
